GO term: negative regulation of granulocyte colony-stimulating factor production
Species: Rattus norvegicus
Database: Gene Ontology annotations
Description: Any process that stops, prevents, or reduces the frequency, rate, or extent of production of granulocyte colony stimulating factor.
Identifier: GO:0071656
Synonyms: negative regulation of colony stimulating factor 3 (granulocyte) production; negative regulation of CSF3 production; negative regulation of filgrastim production; negative regulation of G-CSF production; negative regulation of granulocyte colony stimulating factor production; negative regulation of lenograstim production
Parent terms: is a regulation of granulocyte colony-stimulating factor production; is a negative regulation of macrophage colony-stimulating factor production
Regulates: negatively regulates granulocyte colony-stimulating factor production
Aspect: biological process
Evidence codes: ISO sequence orthology

Genes annotated directly (1):
- Havcr2 (hepatitis A virus cellular receptor 2): involved in, ISO
